Organism: Homo sapiens
Source: Harmonizome dataset Klijn et al., Nat. Biotechnol., 2015 Cell Line Gene Expression Profiles
Set type: cell line
Association: gene-cell line associations by differential expression of gene across cell lines
Measurement: gene expression by RNA-seq

High expression (781):
CCDC186 NAPG CACNB1 MIR4728 SOWAHC SULT2B1 GAN A4GALT EXPH5 TIGD1 IQANK1 CDK12 MED1 SLC35C1 RAPGEFL1 KLHL11 RPL23 PPP3CA KIAA1671 ZNRF3 PPIP5K1 AXIN2 PTPN4 ADAM10 SGPL1
OSBPL7 TNRC6B KRT10-AS1 TSPAN1 GRB7 MINDY2 PPP4R3B SNX18 FBXL20 BRD7 JUP MIEN1 LASP1NB ZC3H12B USP6NL TSPYL1 ZNF264 LOC100508782 ZNF8 TCAP FAM20B WIPF2 STARD3 RDH5 ERBB2
ARL15 EFR3A MLLT6 PLEKHA4 SMARCE1 NR1H3 VANGL1 JMJD7 PIP4K2B RPL19 ANKRD17 VN1R1 JMJD7-PLA2G4B CACUL1 ABLIM1 PCGF2 MRPS9 MYH14 MALINC1 ZNF772 SIM2 CWC25 LPCAT2 GLCE LASP1
EMP2 MIR2110 SEPTIN10 GALNT4 ARHGAP18 SP6 DAB2IP POC1B-GALNT4 GSAP NKD1 RABGAP1 C15orf62 ZNF121 CASC3 SLTM MSLN SH3GLB1 REST MGAT5 POTEF FBXL19-AS1 KLF5 JAG1 NFAT5 TLNRD1
HES1 TCF20 TET2 CRY2 B4GALT1 NIPAL2 CISD3 MSL3B TM9SF3 PSMB3 LINC00674 THRA ZNF587 SKIL RASGRP1 ZNF234 HERC6 ADCY7 ABHD17C ZNF304 MSL1 TERF1 BAMBI PATJ GIGYF2
AMOT TTC3P1 MED24 INO80D GJC2 MTF1 PGAP3 CD9 EPC2 SEC24B PLA2G4B CEMIP2 ZNF814 EPB41L1 LATS1 DUSP18 SLC1A5 ZFYVE9 NBEAL1 PURA ZBED6 TCF7 ATP6V1B1 PCDH1 RNF43
ZNF805 RASAL1 SHF NAPEPLD HAP1 MBD5 PTPRU SP100 EFCAB14 KCNK7 ENDOD1 BMP4 PARP9 CCSER2 ZFHX3 MTMR10 RARG ACVR2A ATL2 SAMD12 ZNF614 LRBA SMAP1 HOOK3 ZNF565
KLHL9 SRCIN1 FBXO11 SESN3 EP300 REEP3 LCA5 ZNF460 ZSCAN5A NF1 SNTB1 ZXDA ZXDB ATR TNFRSF19 ZFP62 ZNF283 TMTC3 LRRC69 SLC2A1 CAPN12 KREMEN1 SPTBN2 KITLG EPS8L1
CHRNA5 IFIH1 PERP NPTN C6orf132 ZNF321P BMPR2 ZNF816-ZNF321P OGA LRRFIP1 AK9 FUBP1 HS2ST1 RNF169 SCARB2 TOB2 COQ8B ZNF320 DHFR2 ZNF776 PAQR5 IQCH SLC35A1 TYW3 CEACAM19
EIF2AK2 ZNF223 TMC4 ZNF888 GPR35 PLA2G12A KNDC1 LCLAT1 TUG1 OXR1 PARP14 FZD6 FUT2 ZNF836 CKMT2 PLEKHG1 SF3B6 RAB12 SLC2A12 SP1 TSC1 UPK3BL1 LPAR5 FRRS1 CDC6
XPNPEP3 STX17-AS1 FZD7 C10orf95-AS1 AQP1 AMIGO1 DDX60 GOLM2 VPS13B ECT2L ABCA2 NOTCH3 KLHL25 PPFIBP1 BAZ2B PRR5 RMND5A BFSP1 DNAJA4 TSSK2 LOC100131347 RHBDL2 GSDMA CLIP2 CNOT1
LTA4H HSPA12A PON2 PUM2 PSMD3 GSTO2 SLC12A2 PRR5-ARHGAP8 PLBD1 MORC2 LOC100506674 TYW2 UPF2 CALML4 NUFIP2 ZNF226 USF3 MGST2 PIK3R1 LMF1 TSLIG3B SCAF8 IGIP UBN1 DBT
GTF2IRD1 PKP4 GRIP2 RTF1 DECR1 PTK6 BBS12 PKM SBF1 TRMT5 OAS2 TLCD2 CDC42EP4 NCKAP1 B3GAT2 CALCOCO1 ZNF416 ZDHHC2 OASL ARRDC4 ZNF548 PDZD8 ZNF432 NOTUM VASP
ADGRG1 SLC7A6 WDFY3 CPNE3 SH3YL1 KLHL42 ZNF419 ZNF251 MIER1 ZNF816 AFG2A GREP1 SPON2 DOP1A LSM14A RRN3 REV1 C10orf95 RTKN2 FAT1 CIPC NEO1 DPY19L4 LSR SCYL2
KLF12 ZNF518A EPPK1 CNFN NCOA1 TAB2 PLCD3 ZDHHC21 CLCN3 SETD5 ZNF112 MYORG TMLHE CYB561D1 CATSPER2 ACSL1 CLPTM1 NHSL3 PCSK7 GPER1 PCDHB14 URI1 ARHGEF3 SLC5A3 ANXA9
DGKA SACK1H PHLPP1 PLXDC1 NAB1 CANT1 CTDSPL SAMD9 TMBIM1 ZNF551 TNNC1 DENND1B SLC41A1 GNAL KLF10 RC3H1 ADIRF ZBTB6 MAML1 CYP3A5 PIK3C2B TBC1D32 S100A11 ZNF766 PRR15L
LOC100287808 ZNF561 ZNF28 RAB14 FGD5-AS1 PRICKLE4 TLK1 ASB7 IQSEC1 LOXL4 PHLDB1 TRIM25 SCAMP1 LRRC8A CAB39L TERF2 PROM2 CFAP68 NRARP SLK TMT1B NT5C3B BLTP1 ADIRF-AS1 GPATCH8
SGPP2 RAVER2 LMTK1 LRRC8B STAT1 EFNA3 ARFIP1 ZNF827 LAD1 PLCD1 TRPM4 PER2 BIRC6 HYAL1 MTREX CA13 SCAF11 ZNF749 SHROOM3 FCHO2 C1orf116 TRPS1 AP1G1 ZBTB44 ARHGAP32
DENND4C ZNF512 RANBP2 CACNA1I EIF5B MUC3B NRG4 SMG1 LARGE2 TRIM32 TOP2A MAPK15 SDCBP2 MCTP1 ALPK1 ERN2 TRIM2 DGKZ GPR107 BTBD8 CYSRT1 EPC1 CCNT1 PAFAH1B2 TMEM87A
SYNE2 PHF21A CERS6 NUMB BNIPL KIAA1217 ZMYND11 ELAPOR2 PPP1R13L MED23 PGGHG SYTL2 LOC113230 FAM111B SMIM3 ZNF417 CUX1 SNORA21 TMEM79 SLC39A9 PRKD2 MIPEP HOMER1 DOK4 ETS2
DENND2C IFI27 DTWD2 U2SURP ZNF791 PCOTH TJP1 NSD1 RALBP1 SEMA3A STEAP2 NKPD1 CAPS PHACTR2 AHI1 GRAMD1C SLC36A1 LOC646999 RAB3GAP1 LEMD3 G3BP2 BCKDHA PDGFC PSMA3-AS1 ZNF574
ASXL2 RTL6 NKD2 PITPNM3 VDR HSD11B2 PDK3 C9orf152 USP8 YES1 TNS4 EPHB3 MLKL PRPF40A FAN1 BCL2L15 SF3B1 MED13 ZNF765 CYFIP1 ZDHHC20 ESRP1 NECTIN1 ENKUR IFIT5
DGCR2 FMR1 POLR2J2 FERMT1 CDK18 EPHX1 DTX3L METAP1 ACLY UNC5B APC KMT2B CNOT2 LOC100130547 IFIT1 PTOV1-AS1 BPTF SH3D19 ZNF615 ABI2 TUT7 RAB10 SMU1 OAS1 SMIM5
UBR5 SYMPK ELOVL1 TCF7L2 MPP7 PER3 BAIAP3 PCDHB9 PARP4 STRN LRRC8E MAP3K4 MX1 HSPA4 STN1 PLEC LGALS9 B4GALNT3 TANC1 CTTNBP2NL NDFIP1 FBXL17 OSBPL8 MUC3A ARHGAP27P1
CASS4 ZBTB33 JRK ZNF770 ABCE1 NECTIN4 ZBTB24 PARD3B SNRPGP15 CCDC146 TBC1D10A DNAJB14 MACF1 CHKA ROR1 STXBP4 SPACA6 LY75-CD302 GRIN2D TRAPPC13 ATXN1L USP24 TEF SELENOI HSPA8
TOGARAM1 TAF1 ZNF484 EGLN1 ZNF644 SREK1IP1 PLXNB2 ZSCAN20 PPP3CA-DT ANKRD27 BTF3L4 LOC643072 HECA NR1D1 CDS1 USP34 JUNB MCM9 ATMIN DUOX1 ATAD1 ELK4 WAC SLC35G1 PKP2
ZNF780A ZNF33B SHOC2 ACTN4 POLR2J3 RIMS3 ACOX1 POR YPEL2 MAN1A2 PCNX1 SERBP1 SLC18A2 INTS7 LPAR6 ELMOD2 C1RL-AS1 LNX2 CLN8 JRKL RGS11 NAA50 OSBP ZDHHC3 MIR4720
OTUD6B-AS1 FHIP1A ZMPSTE24 UTP14C TET3 TAOK1 ZMYM2 SLC16A5 VWA8 TGFBRAP1 LMBRD1 SPATA6L ZNF284 EPOP SAP30L MCPH1 CMTR2 CALHM2 CRYBG2 RAP1GDS1 LNPEP CHMP3 FRK DOCK6 ZC3H11A
TIMP1 CAMK2D ZNF761 ZNF426 GRAMD4 UBE2L3 ORC4 DNAH6 TM9SF2 RNF103-CHMP3 SUSD2 MIA-RAB4B DRC1 DDX46 IRF2BP2 HLA-J ZC3H4 NPIPA2 PHF2 CREBBP SPPL3 SERAC1 LYPD3 ZRANB3 TMEM185B
STK38L CNOT6 TNK2 BST2 PTK7 CWC27 SOCS4 LCOR ATP2A1 ZNF524 DGAT1 PTMS GCOM1 CUL3 FAM53C PDCD4 PPP1R12A TCP10L ALDH3B2 ZNF160 ZNF664 PGBD4 ZCCHC14 CRYBG3 ZMYM1
TNKS2 EVPL ZNF473 NPIPA3 LOC100505620 ZNF600 NCOA4 RALGPS1 PEPD EFNB1 LAPTM4B FRS2 GOLIM4 RHBDF1 LMTK3 CMTM4 AKAP11 GNPTAB PLCH2 MINDY1 ZNF773 LOC100288637 PKN2 CCAR1 DNAJC27-AS1
PLRG1 SMAGP DCAF10 RBBP6 PLEKHG6 ZRANB1

Low expression (795):
PAXIP1-AS2, EDARADD, WDR25, SNORD48, CYREN, SNHG32, IKBKG, SMIM30, NELFE, PPP2R3C, POTEI, SNRPC, PIGF, PIPSL, ABHD16A, PAXIP1, PSMA6, AKIP1, MRPL52, NRL, NKIRAS2, POTEJ, PHF1, ST7-OT4, LINC00115,
DHX16, CMC1, PMM1, SNORA71A, ZFR2, GPN2, HNRNPA1P10, TBCEL, GUSBP4, SIRT6, IFRD1, YJU2, NDUFAF3, GPANK1, BPGM, MRPL54, HSP90B3P, OAZ1, ELP6, MPND, CYB561D2, TRIM27, NOL7, VKORC1, BAG6,
AP4S1, CSNK2B, SLC25A34, MIR4426, FBXO48, SLC25A11, COA8, LTB, NEK10, GPS2, MATK, TCEA1, GMPPB, GNPDA2, PSMD4, ZBTB17, COMMD9, NAIF1, SELENOK, NFU1, LOC100652972, EIF5AL1, ZNF420, KATNBL1P6, CCHCR1,
CNP, UQCC2, ADAM22, HCG25, ST3GAL3, SNORA52, SCML2, TCP11L1, ZNF212, ZSWIM7, MICOS13, ALKBH3, HNRNPCL1, ABT1, PFDN6, DAPK3, NADK, RING1, RRP8, H3-5, TRAPPC1, LOC93622, SRM, SLC66A1, OVCA2,
ZNF775, IDH1-AS1, APBA3, PPP1R2B, ADAT3, ITGAE, TMEM205, CENPQ, SMPD1, TAF10, PSMA1, ZNF593, CHCHD3, SESN2, MYDGF, MIR4746, CLPP, ZDHHC4, ATP6V0E2, RRAS2, DYNC1LI1, WDR46, SLC35E3, NRM, HPS5,
CAPZB, C6orf62, SHMT1, SRP54-AS1, HSF2BP, SLC39A3, SND1, LONP1, ZNF839, SNORD50A, APIP, WHR1, GLYCTK, MAP1LC3B2, ZC3HC1, ZFPL1, COPB1, SGSM2, RECK, EIF4EBP1, LEMD2, TSLIG1, ALKBH7, MAP2K2, FKBPL,
NAGLU, MT-TS1, KRABD4, LOC100130219, PMS2P4, CATSPERH, LOC148413, CDC34, RIC8A, TRIM39, VESTAR, TMEM11, PLEKHJ1, FAM86DP, CABP7, C6orf47, NSMAF, POLR2E, FASTK, CHAF1B, PPOX, GRK4, PHF7, SHPK, KCTD6,
TUBB, PI4K2B, ZBTB9, PEF1, POLR1HASP, TINF2, ZNF599, SETD4, KIAA2013, MAPK7, PSMD13, DEGS1, DLEU2L, BET1L, TDP1, U2AF1, CHRNB1, MIR1909, RAB2B, TMEM140, ZMAT5, LOC401127, PPP1R35, NFKBIL1, MUL1,
NUDT18, ELOVL5, LOC646471, PUSL1, ANKRD39, PRMT5-AS1, CIDECP1, RINT1, B3GAT3, LRRC47, AURKAIP1, DPH1, EFCAB10, CHPF2, LOC646214, C6orf136, CTBP1-DT, BORCS6, EEF1E1-BLOC1S5, MIR877, PRADC1, SNORD103B, PARK7, ENO1, SKIC2,
NEDD8-MDP1, METTL3, ATP6V0E2-AS1, THOP1, OXLD1, AZI2, MTFR1L, CENPS, SPTSSA, AKR7A2, UBE2J2, BRF2, MSX1, RRP9, SNORD12C, MIR671, RTBDN, PRR3, METTL6, APEX1, SENP3, H2BC17, TPP1, RNF130, MRPL53,
FLJ45513, PSMB4, POMT1, GALK1, MIR1226, NPPA, RAB5C, CFAP119, VPS52, C6orf52, RNF181, POLR1H, PEX10, TSSC4, NAA38, LOC100630918, EIF1B, METTL27, RNF5, CHMP4A, ANKRD65, ZNF114, TEX264, UMAD1, R3HDM4,
HCG18, CIRBP, SKP2, MAGIX, MOB3A, TSG101, ZCCHC17, USP30-AS1, CACTIN-AS1, HSD11B1L, LINC-PINT, DAD1, ZNF529, CCDC181, LPIN2, MRPL15, GNB1, COPS3, DTX3, FTCD, FLVCR1-DT, ABHD17A, SGTA, SLC26A6, KCTD20,
SNORD118, NDUFA5, TM2D2, CCR10, RABGGTA, RANGRF, NAP1L4, DERL2, TUSC2, MIR761, PFAS, VARS1, MCM3AP, BLOC1S5, FANCE, IRS2, PPP3CC, EOLA2, CENPS-CORT, BCL6B, PPM1M, DHDDS, DDX59, ARTN, DUS4L,
PRKAR2B, AIDA, RMDN3, AGK, PGD, TAFAZZIN, NGDN, GCC1, KIAA1586, ZDBF2, MAPK8IP2, NOTCH4, AURKB, NFKBIA, ATRIP, EIF3I, CPSF4, DHRS13, NEDD8, PPP1R3E, YWHAEP1, MIIP, MIR1227, RER1, GPSM3,
PRAF2, ANKRD53, CCDC12, MED9, ABHD4, ZNF688, USP16, TMUB1, PSMB5, SNRNP27, DVL2, LYPLA1, CAPN11, DENND10, LOC100129148, PANK4, POLI, EGFL8, SETD9, MIR1229, ESD, SNORD46, LSMEM1, BPHL, MAD2L2,
BACC1, CCDC71, HIC1, GTF2H4, CARS1, HIPK2, BAP1, ZKSCAN3, SIVA1, HMGN2, RAB23, PPT2-EGFL8, JPX, SPDYE3, PIP4P1, PSMB6, AMACR, PIAS4, C11orf58, MTPN, LUZP6, MLLT1, DNAJC7, DRG2, TACR2,
WWC3, ATP5PF, FBXO9, RPA2, FXR2, C1QTNF3-AMACR, TOX4, RRP1, MIR4723, RPSAP9, THTPA, BLOC1S5-TXNDC5, GORASP1, MRPL17, SCARNA10, SAMD11, MIR3940, PWP2, ATP2B1-AS1, UQCR11, NECAP2, LOC100289098, IFT56, TXNDC5, SNORD52,
H3C2, CTNS, GMNN, HEMK1, DAXX, PRMT5, ARIH2OS, SAC3D1, ABCF1, LYPLA2, S100A1, STX12, TNPO3, SCAMP4, TTC41P, PRDM12, SEC22C, FBF1, KHSRP, KIFC1, NME6, TRMT61A, CPLANE2, LOC100133331, BAK1,
LOC100507547, DXO, EIF4G2, APBB1, AP3D1, RRP1B, IKBIP, STX18, MIR497HG, PTPRN, SIRT3, COPS5, TAS2R20, DLD, SPAG7, MPV17L2, ATE1OSP, ZNF777, PEX14, SLC25A35, PDXP, DNAJC4, ZNF451, TTC21A, CTH,
PLPP5, THAP7-AS1, INKA1, ARMC1, ATAD3A, SNORA1, KLHL21, UBXN6, SSBP1, MIR1291, PDHX, PRH1, GTF3C6, MED11, ASH2L, FARS2, TEX22, NDUFS7, HSP90AA4P, APOO, HDGFL3, MBLAC1, TMEM187, MTCP1, NSUN5,
ATP6V1F, EIF6, RNF216P1, MSI1, SNORA3B, ZNF681, RBM28, ELP5, HAUS7, ILK, GATD3, DNAJB9, NUP98, MFN2, PSMD6, GPX4, CDCA4, REXO1, CA5BP1, OSGEP, C16orf95, DCBLD2, DPP9, PPIL1, TRIM39-RPP21,
NCLN, CDKAL1, ZNF746, SMS, LDHC, GUSB, MYBL1, LOC100507217, MRPL23, SMAD4, MIR4442, PPT2, RNF126, LRRC74BNL, LOC124685, RBM5-AS1, POTEKP, AKT1, FMC1, CEP41, MTRNR2L2, LINC00294, NIM1K, MIR3620, SART1,
CACTIN, MTRFR, TIMM13, SEMA3F-AS1, PDIA4, TRAM2-AS1, FEM1A, WDR1, BMP6, TCTA, RANBP3, KCNAB3, CDPF1, EHMT2, SF3A2, AVEN, TMEM115, APH1B, TMEM41B, PIGH, WDR91, NCKIPSD, NDUFV3, POPDC2, STC2,
ACTA2, POC1A, MRTO4, SPSB2, FLOT1, INTS11, ICMT, SEC61G, MCRIP1, SNX17, ZBTB22, FLCN, LOC407835, SPINDOC, RPL17-C18orf32, MYH10, POLR3D, TCEAL9, TMEM107, LSM1, MAPT, UBL7, THAP3, USP4, MRPL41,
ANAPC13, VDAC2, LAGE3, MRPS18B, HRAS, AP2A2, WBP11P1, DUS3L, RAB28, SEPTIN7P2, TMEM120A, TBC1D13, MRPL20, LOC100506023, MGC72080, AEBP1, LINC00339, TMEM256, TMEM263, STOML1, NEU1, MST1, AGBL3, SBF2-AS1, GRIN2C,
LOC100507437, NOPCHAP1, SUMF2, SGCE, SGSH, PMS2CL, BLOC1S4, H2AC15, MTCL1, GCAT, LUC7L2, ID3, POLA2, CMC4, HILPDA, CCNK, PIP5KL1, VARS2, PRIM2, MED12L, IGFLR1, LCA5L, RPSA, PDZD4, NOC2L,
SSR4P1, TMEM39B, TNKS2-DT, TIMM22, PPP1R11, NUDT3, PITPNA-AS1, ZNF850, ATP6V1H, RPL9, GLRX2, SRR, TRAIP, UBXN8, HDGFL2, LDHA, COX8A, SENP3-EIF4A1, DNAH14, UQCC1, GSPT2, STIMATE-MUSTN1, P3H1, TXLNA, PLEKHM2,
VPS33B, ENTPD5, NUDC, LOC440028, STAG3L4, LOC100507156, RUNDC3B, RPSA2, KATNAL2, CCDC85B, SDHAP3, CSRNP1, TCF19, CMBL, WDR19, LRRFIP2, LIX1L, STMN1, ZNF726, CHID1, TRIM52-AS1, DPP9-AS1, ARL2-SNX15, ZNF322, TSPAN4,
CES2, C18ORF21, SRP54, SLC25A38, FAM174C, MDFIC, PBX2, MRPL39, GLTPD2, SNORA44, MLH1, APC2, ZBTB12, PTPN13, ERLIN2, ZBTB10, COMMD1, TMEM14C, GRK5, UBE2G2, SNORD49B, BAZ1A, EIF4A1, KRABD3, MDP1,
GTF2F1, BIN3, LDHAL6A, DNAJC30, SAT2, ARL2, GSS, ZDHHC24, GRIK1, RBFA, LMNB2, DNAJC8, B4GALT7, GON7, RPS10-NUDT3, SMIM29, NDUFA11, NUDT22, FNBP1, DPM2, SMIM45, GUSBP1, LACTB, ACTR3B, CLIC4,
ISCA2, RPAIN, SNORA67, BORCS8, LTC4S, LOC171391, PYCR2, TMA7, FBXL9P, TTC33, CD99L2, USP11, ATG2B, GRIN3B, B3GALT6, MBD3, STAB1, INO80E, SNORA16A, FGFR1, GAMT, TTC5, RFX2, AP5S1, GPR108,
GET1, LOC100506596, CTR9, LSM14B, CNTROB, ICA1L, ARID3A, ADRM1, SNORA61, TUBA1B, SLC2A9, PRR22, RPL17, SNORA23, RPLP2, PCK2, CRLF1, MCUR1, STKLD1, SCAND1

Gene list: NCI-N87
